Organism: Mus musculus
Source: Mouse Genome Informatics, Mammalian Phenotype annotations of single-gene genotypes

Genes whose perturbation gives this phenotype (38):
- Afdn (afadin, adherens junction formation factor): Afdn<tm1Mrcr>/Afdn<tm1Mrcr> PMID:10469590
- Amn (amnionless): Amn<amn>/Amn<amn> PMID:8660894; Amn<amn>/Amn<amn> PMID:9851841
- Chrd (chordin): Chrd<tm1Emdr>/Chrd<tm1Emdr> PMID:12810603
- Cripto (cripto, EGF-CFC family member): Cripto<tm1Mms>/Cripto<tm1Mms> PMID:9790191; Cripto<tm1Eda>/Cripto<tm1Eda> PMID:9876177; Cripto<tm1.1Gmin>/Cripto<tm1.1Gmin> PMID:18268105
- Cubn (cubilin): Cubn<tm1Sarg>/Cubn<tm1Sarg> PMID:16787536
- Daxx (Fas death domain-associated protein): Daxx<tm1Led>/Daxx<tm1Led> PMID:10444590
- Dctn1 (dynactin 1): Dctn1<tm1Cai>/Dctn1<tm1Cai> PMID:18094236
- Ddx11 (DEAD/H box helicase 11): Ddx11<tm1Jiml>/Ddx11<tm1Jiml> PMID:22678773; Ddx11<cetus>/Ddx11<cetus> PMID:22678773; Ddx11<cetus>/Ddx11<tm1Jiml> PMID:22678773
- Dhx30 (DExH-box helicase 30): Dhx30<Gt(IG)1Zsj>/Dhx30<Gt(IG)1Zsj> PMID:25219788
- Dnmt1 (DNA methyltransferase 1): Dnmt1<tm1Enl>/Dnmt1<tm1Enl> PMID:8898232
- Elof1 (ELF1 homolog, elongation factor 1): Elof1<tm1.1(KOMP)Vlcg>/Elof1<tm1.1(KOMP)Vlcg> PMID:31276560
- Epb41l5 (erythrocyte membrane protein band 4.1 like 5): Epb41l5<Gt(AE0088)Wtsi>/Epb41l5<lulu> PMID:17507402; Epb41l5<lulu>/Epb41l5<lulu> PMID:17507402; Epb41l5<tm1Sia>/Epb41l5<tm1Sia> PMID:18794329
- Fgf8 (fibroblast growth factor 8): Fgf8<tm1.2Mrt>/Fgf8<tm1.2Mrt> PMID:10421635; Fgf8<tm1.4Mrt>/Fgf8<tm1.4Mrt> PMID:10421635; Fgf8<tm1.2Mrt>/Fgf8<tm1.4Mrt> PMID:10421635
- Fgfr1 (fibroblast growth factor receptor 1): Fgfr1<tm1Led>/Fgfr1<tm1Led> PMID:8001823; Fgfr1<tm1Jrt>/Fgfr1<tm1Jrt> PMID:8001822; Fgfr1<tm3Jrt>/Fgfr1<tm3Jrt> PMID:9694798; 1 more
- Fn1 (fibronectin 1): Fn1<tm1Hyn>/Fn1<tm1Hyn> PMID:8306876; Fn1<tm2Hyn>/Fn1<tm2Hyn> PMID:8906418; Fn1<tm3Hyn>/Fn1<tm3Hyn> PMID:8906418
- Gcsh (glycine cleavage system protein H (aminomethyl carrier)): Gcsh<em1(IMPC)H>/Gcsh<em1(IMPC)H> PMID:33569080
- Hsd17b12 (hydroxysteroid (17-beta) dehydrogenase 12): Hsd17b12<Gt(A030E06)Wrst>/Hsd17b12<Gt(A030E06)Wrst> PMID:20130115
- Kat2a (K(lysine) acetyltransferase 2A): Kat2a<tm1Roth>/Kat2a<tm1Roth> PMID:11017084
- Lefty2 (left-right determination factor 2): Lefty2<tm1Hmd>/Lefty2<tm1Hmd> PMID:10518210
- Map4k4 (mitogen-activated protein kinase kinase kinase kinase 4): Map4k4<tm1Eys>/Map4k4<tm1Eys> PMID:11290295
- Mdm4 (MDM4 regulator of p53): Mdm4<tm1Zmy>/Mdm4<tm1Zmy> PMID:21730163
- Mesp1 (mesoderm posterior 1): Mesp1<tm4Ysa>/Mesp1<tm4Ysa> PMID:11578861; Mesp1/Mesp2<tm1Ysa>/Mesp1/Mesp2<tm1Ysa> PMID:10887078
- Mesp2 (mesoderm posterior 2): Mesp2<tm1Ysa>/Mesp2<tm1Ysa> PMID:11973278; Mesp1/Mesp2<tm1Ysa>/Mesp1/Mesp2<tm1Ysa> PMID:10887078
- Mthfd1 (methylenetetrahydrofolate dehydrogenase (NADP+ dependent), methenyltetrahydrofolate cyclohydrolase, formyltetrahydrofolate synthase): Mthfd1<tm1.1Rzn>/Mthfd1<tm1.1Rzn> PMID:23704330
- Nodal (nodal growth differentiation factor): Nodal<TgR(MPSVNeo)413.dRob>/Nodal<TgR(MPSVNeo)413.dRob> PMID:1879365
- Palb2 (partner and localizer of BRCA2): Palb2<Gt(CG0691)Wtsi>/Palb2<Gt(CG0691)Wtsi> PMID:20484223
- Pdpk1 (3-phosphoinositide dependent protein kinase 1): Pdpk1<tm1.2Mlw>/Pdpk1<tm1.2Mlw> PMID:12110585
- Plk4 (polo like kinase 4): Plk4<tm1Jwd>/Plk4<tm1Jwd> PMID:11301255
- Poglut1 (protein O-glucosyltransferase 1): Poglut1<wsnp>/Poglut1<wsnp> PMID:9636176; Poglut1<Gt(IST10323G11)Tigm>/Poglut1<Gt(IST10323G11)Tigm> PMID:21490058
- Prkci (protein kinase C, iota): Prkci<tm1Ltg>/Prkci<tm1Ltg> PMID:23690951; Prkci<tm1.1Rfar>/Prkci<tm1.1Rfar> PMID:23690951
- Ptk2 (PTK2 protein tyrosine kinase 2): Ptk2<tm1.1Itl>/Ptk2<tm1.1Itl> PMID:20442405
- Qki (quaking, KH domain containing RNA binding): Qki<qk-k2>/Qki<qk-k2> PMID:3410318
- Rac1 (Rac family small GTPase 1): Rac1<tm1Jms>/Rac1<tm1Jms> PMID:10030666
- Rbm3 (RNA binding motif (RNP1, RRM) protein 3): Rbm3<Gt(PST7787)Mfgc>/Y
- Rf (rib fusion): Rf/Rf
- Scx (scleraxis scleraxis bHLH transcription factor): Scx<tm1Eno>/Scx<tm2Eno> PMID:10477299
- T (brachyury, T-box transcription factor T): T<Wis>/T<Wis> PMID:8293872; T<c>/T<c> PMID:2658196; T<c>/T<c> PMID:5906493
- Tcf7l1 (transcription factor 7 like 1 (T cell specific, HMG box)): Tcf7l1<tm2Efu>/Tcf7l1<tm2Efu> PMID:14668413

Phenotype: absent somites
absence of mesodermal clusters that are arranged segmentally along the anterior posterior axis of an embryo
Identifier: MP:0006386
Parent terms: is a failure of somite differentiation
